Organism: Homo sapiens
Source: Enrichr library PFOCR Pathways 2023
Set type: genes read from a pathway figure of a published paper
Resource: https://pfocr.wikipathways.org/

Genes (12):
EMB GDF15 PROX2 HLA-C CTSC AGTRAP MT1E NHERF1 CADM1 RSAD2 IL10RB CD24

Set: PMC3313874 F2
Study: PMC3313874
